Organism: Bos taurus
Source: Gene Ontology annotations
Aspect: biological process
Evidence codes: IEA electronic annotation

Genes annotated directly (2):
- TRIM38 (tripartite motif containing 38): involved in, IEA
- TMEM250 (transmembrane protein 250): involved in, IEA

Further genes annotated to more specific terms (26):
SMPD1 SRPK1 KPNA2 P4HB TOP2A NOTCH1 VPS4A TARBP2 RSF1 TRIM17 TRIM11 LARP1 TYRO3 ADARB1 TBC1D20 CNOT7 FKBP6 DHX9 PPID PDE12 CLEC4G LOC100139670 TOP2B PABPC1 LOC786363
VPS37B

GO term: positive regulation of viral process
Any process that activates or increases the frequency, rate or extent of a multi-organism process in which a virus is a participant.
Identifier: GO:0048524
Parent terms: is a positive regulation of biological process; is a regulation of viral process
Regulates: positively regulates viral process
Child terms with annotated genes: positive regulation of viral genome replication (13); positive regulation by virus of viral protein levels in host cell (1); positive regulation of viral transcription (2); positive regulation of viral life cycle (10)
